Gene set: atrioventricular canal morphogenesis
Species: Danio rerio
Database: FishEnrichr library Phenotype GeneRIF Predicted zscore
Set type: genes predicted for the term from their co-expression with genes already linked to it

Genes (95):
- actc2 (actin, alpha, cardiac muscle 2)
- adgra2 (adhesion G protein-coupled receptor A2)
- alcama (activated leukocyte cell adhesion molecule a)
- angptl2b (angiopoietin like 2b)
- aqp8a.1 (aquaporin 8a, tandem duplicate 1)
- bag3 (BAG cochaperone 3)
- bmp10 (bone morphogenetic protein 10)
- cav1 (caveolin 1)
- cdh2 (cadherin 2, type 1, N-cadherin (neuronal))
- cdh5 (cadherin 5)
- cmlc1 (cardiac myosin light chain-1)
- col18a1a (collagen type XVIII alpha 1 chain a)
- dtnba (dystrobrevin, beta a)
- dusp6 (dual specificity phosphatase 6)
- epas1b (endothelial PAS domain protein 1b)
- ephb4a (eph receptor B4a)
- ephb4b (eph receptor B4b)
- f10 (coagulation factor X)
- fgf3 (fibroblast growth factor 3)
- flncb (filamin C, gamma b (actin binding protein 280))
- flt1 (fms related receptor tyrosine kinase 1)
- foxc1a (forkhead box C1a)
- gapdh (glyceraldehyde-3-phosphate dehydrogenase)
- gas6 (growth arrest specific 6)
- gata4 (GATA binding protein 4)
- gata5 (GATA binding protein 5)
- gata6 (GATA binding protein 6)
- gna12a (G protein subunit alpha 12a)
- gpib (glucose-6-phosphate isomerase b)
- heg1 (heart development protein with EGF like domains 1)
- hmcn2 (hemicentin 2)
- hsp90aa1.1 (heat shock protein 90 alpha family class A member 1, tandem duplicate 1)
- hspa12b (heat shock protein family A (Hsp70) member 12B)
- hspb11 (heat shock protein, alpha-crystallin-related, b11)
- hspb7 (heat shock protein family B (small) member 7)
- igf2b (insulin like growth factor 2b)
- il6st (interleukin 6 cytokine family signal transduce)
- itga5 (integrin subunit alpha 5)
- itgb1a (integrin subunit beta 1a)
- jam3b (junctional adhesion molecule 3b)
- kank2 (KN motif and ankyrin repeat domains 2)
- kcnh6a (potassium voltage-gated channel subfamily H member 6a)
- kdr (kinase insert domain receptor (a type III receptor tyrosine kinase))
- kdrl (kinase insert domain receptor like)
- lama5 (laminin subunit alpha 5)
- lamb1a (laminin subunit beta 1a)
- lrp5 (low density lipoprotein receptor-related protein 5)
- lrrc39 (leucine rich repeat containing 39)
- ltbp3 (latent transforming growth factor beta binding protein 3)
- macf1a (microtubule actin crosslinking factor 1a)
- mcamb (melanoma cell adhesion molecule b)
- mef2ca (myocyte enhancer factor 2ca)
- meis1b (Meis homeobox 1 b)
- mmp15b (matrix metallopeptidase 15b)
- msna (moesin a)
- msrb3 (methionine sulfoxide reductase B3)
- mustn1b (musculoskeletal, embryonic nuclear protein 1b)
- mvp (major vault protein)
- myh10 (myosin, heavy chain 10, non-muscle)
- mylk3 (myosin light chain kinase 3)
- myo18ab (myosin XVIIIA b)
- myo1cb (myosin Ic, paralog b)
- myo1ea (myosin IEa)
- nkx2-5 (NK2 homeobox 5)
- notch1b (notch receptor 1b)
- nppa (natriuretic peptide A)
- nppb (natriuretic peptide B)
- pgk1 (phosphoglycerate kinase 1)
- plod1a (procollagen-lysine, 2-oxoglutarate 5-dioxygenase 1a)
- plxnb2a.1 (plexin b2a, tandem duplicate 1)
- popdc2 (popeye domain cAMP effector 2)
- ppp2r3a (protein phosphatase 2, regulatory subunit B'', alpha)
- ptch2 (patched 2)
- rbm24a (RNA binding motif protein 24a)
- rnf207b (ring finger protein 207b)
- rock2a (rho-associated, coiled-coil containing protein kinase 2a)
- sele (selectin E)
- smad1 (SMAD family member 1)
- smyd1b (SET and MYND domain containing 1b)
- styxl2 (serine/threonine/tyrosine interacting like 2)
- tbx20 (T-box transcription factor 20)
- tbx5a (T-box transcription factor 5a)
- tgfb2 (transforming growth factor, beta 2)
- tgfb3 (transforming growth factor, beta 3)
- tie1 (tyrosine kinase with immunoglobulin-like and EGF-like domains 1)
- tmem88a (transmembrane protein 88 a)
- tnnt2a (troponin T type 2a (cardiac))
- trim63a (tripartite motif containing 63a)
- trpv4 (transient receptor potential cation channel, subfamily V, member 4)
- unc45b (unc-45 myosin chaperone B)
- vclb (vinculin b)
- vdac2 (voltage-dependent anion channel 2)
- vgll4b (vestigial-like family member 4b)
- wwtr1 (WW domain containing transcription regulator 1)
- zeb1b (zinc finger E-box binding homeobox 1b)
